GO Cellular Component Annotations 2025
Organism: Homo sapiens
Source: Harmonizome
curated annotations of genes with cellular components

egg coat: ZP2, ZP3, ZP4
  A specialized extracellular matrix that surrounds the ovum of animals. The egg coat provides structural support and can play an essential role in oogenesis, fertilization and early development. (Gene Ontology, GO_0035805)
m-AAA complex: AFG3L2, SPG7
  Protease complex of the mitochondrial inner membrane that is involved in mitochondrial protein turnover and in processing of proteins imported into mitochondria. (Gene Ontology, GO_0005745)
postsynaptic density, intracellular component: PRR7, USP6
mitochondrial chromosome: POLGARF, TWNK
  A chromosome found in the mitochondrion of a eukaryotic cell. (Gene Ontology, GO_0000262)
TRAPPI protein complex: TRAPPC5
symmetric synapse: ARFGEF2, NLGN2, NLGN3, NLGN4X, NLGN4Y, SLC4A8
  A type of synapse occurring primarily on dendrite shafts and neuronal cell bodies. Symmetric synapses involve axons containing clusters of predominantly flattened or elongated vesicles and do not contain a prominent postsynaptic density. (Gene Ontology, GO_0032280)
basal dendrite: MAP1B, MAPK8, METAP2
male pronucleus: DPPA3, METTL23, STPG4, TET3
  The pronucleus originating from the spermatozoa that was involved in fertilization. (Gene Ontology, GO_0001940)
BRCA1-BARD1 complex: BARD1, BRCA1
  A heterodimeric complex comprising BRCA1 and BARD1, which possesses ubiquitin ligase activity and is involved in genome maintenance, possibly by functioning in surveillance for DNA damage. (Gene Ontology, GO_0031436)
Hrd1p ubiquitin ligase ERAD-L complex: SEL1L, SYVN1
senescence-associated heterochromatin focus: CDKN2A, HMGA1, HMGA2
  A transcriptionally-silent heterochromatin structure present in senescent cells. Contains the condensed chromatin of one chromosome and is enriched for histone modifications. Thought to repress expression of proliferation-promoting genes. (Gene Ontology, GO_0035985)
S100A9 complex: S100A9
succinate-CoA ligase complex (ADP-forming): SUCLA2, SUCLG1
  A heterodimeric enzyme complex, composed of an alpha and beta chain, most usually found in (but not limited to) bacteria. Functions in the TCA cycle, hydrolyzing succinyl-CoA into succinate and CoA, thereby forming ATP. (Gene Ontology, GO_0009361)
proximal neuron projection: METAP2
Cul7-RING ubiquitin ligase complex: CUL7, FBXW8, RBX1, SKP1
  A ubiquitin ligase complex in which a cullin from the Cul7 subfamily and a RING domain protein form the catalytic core; substrate specificity is conferred by a Skp1 linker and an F-box protein. (Gene Ontology, GO_0031467)
interleukin-28 receptor complex: IFNL1, IFNLR1, IL10RB
  A protein complex that binds interleukin-28 and interleukin-29. Composed of two subunits, IL-28R alpha and IL-10R beta. (Gene Ontology, GO_0032002)
omegasome membrane: ATG14, EMC6, ULK1, ZFYVE1
apical distal dendrite: METAP2
perinucleolar chromocenter: TINF2
  A chromocenter adjacent to the nucleolus. (Gene Ontology, GO_0010370)
dendritic filopodium: FMR1, METAP2
Grb2-EGFR complex: GRB2, TNK2
  A protein complex that contains the epidermal growth factor receptor (EGFR) and Grb2, and is involved in linking EGFR activation to the p21-Ras pathway. (Gene Ontology, GO_0070436)
epidermal lamellar body membrane: ABCA12
phagocytic vesicle lumen: GNLY, HGS, LTF, MPO, PGLYRP1
  The volume enclosed by the membrane of a phagocytic vesicle. (Gene Ontology, GO_0097013)
muscle tendon junction: HMCN1, NOL6, SMPX
  A cell-substrate junction found at the terminal anchorage site of skeletal muscle cells to tendons. (Gene Ontology, GO_0005927)
AP-4 adaptor complex: AP4B1, AP4E1, AP4M1, AP4S1
  An AP-type membrane coat adaptor complex that consists of beta4, epsilon, mu4 and sigma4 subunits and is found associated with membranes in the trans-Golgi network; it is not clear whether AP-4 forms clathrin coats in vivo. (Gene Ontology, GO_0030124)
alveolar lamellar body membrane: ABCA3, LAMP3, TMEM63B
  The lipid bilayer surrounding an alveolar lamellar body, a specialized secretory organelle found in type II pneumocytes and involved in the synthesis, secretion, and reutilization of pulmonary surfactant. (Gene Ontology, GO_0097233)
early endosome lumen: B2M, LNPEP, PDLIM4, RAB32, RAB38
  The volume enclosed by the membrane of an early endosome. (Gene Ontology, GO_0031905)
proximal dendrite: GIGYF2, GSK3A, METAP2, SLC1A1
synaptobrevin 2-SNAP-25-syntaxin-1a-complexin I complex: SNAP25, VAMP2
  A SNARE complex that contains synaptobrevin 2 (VAMP2), SNAP-25, syntaxin 1a, and complexin I (or orthologs thereof). (Gene Ontology, GO_0070032)
RNA polymerase transcription factor SL1 complex: TAF1A, TAF1B, TAF1C, TBP
  A RNA polymerase I-specific transcription factor complex that contains the TATA-box-binding protein (TBP) and at least three TBP-associated factors including proteins known in mammals as TAFI110, TAFI63 and TAFI48. (Gene Ontology, GO_0005668)
